Gene list: PMC5702611-41467 2017 1954 MOESM10 ESM.xlsx-miR130a Vs Ctrl down-Gene Symbol
Species: Homo sapiens
Database: Enrichr library Rummagene signatures
Study: PMC5702611
Set type: gene sets mined from supplementary tables of open-access papers
Resource: https://rummagene.com/

Labelled down (584):
SBF2, PDE4DIP, HPRT1, FETUB, IMPDH1, CCDC183, TMC5, TFB1M, TRA2A, HDAC11, PTGR2, ENPP4, FAM162A, NCKAP1, TRAPPC2, OCRL, GRB14, HMGA2, MTMR9, SDHB, OTULINL, HSPD1, SPTY2D1, TMCO6, BAZ1A,
HNRNPL, SLC51B, SEC31B, TOMT, RAB40A, TMEM107, TBC1D8, ZC3HAV1L, HINT1, CCDC150, CLIP1, SZT2, SAMTOR, CFAP97, PHF3, RSKR, SFMBT1, FANCA, LDLR, LIN7B, GRIPAP1, CPPED1, FKBP7, ZMYND8, MDM4,
SC5D, PCNX3, PIGZ, MAOA, STON2, LPCAT4, GMFB, MRPL19, COMMD6, PIN4, CTAGE1, PDIK1L, LACTB, GDA, HNRNPCL1, SAR1B, CTAGE8, PAH, ANKS4B, FBLN7, TGFBR2, UGT2B17, SLC16A7, LRRC8B, CPS1,
PGRMC2, A1BG, ATM, EPAS1, EIF3C, ZNF397, AGFG2, UGT2B4, ARL4D, NPAT, ADAM9, IDH1, ARHGAP19, ANAPC5, TCTN1, KBTBD7, CBY1, CFHR1, RAPGEF6, MGST1, KDM5B, HELLS, CFAP44, LMO3, NID1,
PECR, ZBTB35, CDS1, NGEF, SRSF1, FBXO4, TMEM237, NRP1, SKP1, ETHE1, ITGAL, TMEM170B, CHMP1B, ANKRD13C, PABIR1, NDUFAF3, FN1, ANKFY1, CFB, SLC25A12, DEPDC1, GRTP1, BOD1L1, FANCM, TRAPPC4,
RNF41, RELCH, WDR35, SREBF1, EPB41L4A, TF, TRIM66, TTC5, CRLS1, CDK2, NR0B2, TRIQK, PLPBP, PRODH2, CEP97, ALG10, TRMT44, RBM15, ZC3H12B, MLLT6, AGO2, CYP39A1, DCDC2, LTO1, ZHX1,
FBXL20, MGAT4A, C3, LRP8, PCDHB3, PRKAA1, CNTLN, CBFB, RGS5, NSD3, SLC25A27, MANEA, SNRPA1, ITIH3, MREG, IL17RE, CFHR2, FOXN4, PALM2AKAP2, FGFBP3, SALL2, KHK, HNRNPCL4, RPAIN, HAUS5,
SZRD1, TM7SF3, NDUFB6, TAMM41, PKD2L1, HERC3, SNRPE, BBS9, UBE3C, FBXO28, SKIC8, IKBIP, EFCAB7, MIA2, CDK16, ARAP2, TBCD, WBP4, RPS24, FADS1, ALYREF, MAMLD1, SHANK2, GC, SLC25A23,
EPB41L5, CA12, EYA4, HFE, CD8B2, ATP5F1C, ZNF638, SFXN1, TNKS, PCDHB9, KATNBL1, THAP2, HCCS, POU3F2, F12, NME7, KLC2, UPK1A, L3MBTL1, MAP3K20, AKR1C2, NFS1, AOC3, AGPAT3, CAPRIN1,
CTAGE4, DMAC2L, MTMR7, MAT2B, GABRA2, ZDHHC19, HSD17B8, CSAD, PAQR9, RNASE4, ZMYM3, DICER1, SLCO1B7, ANG, ZMAT3, SEC22A, PIP4P2, ANK2, BCL7A, LCOR, RPGRIP1L, AP3M2, PCBP2, CTAGE6, PPARA,
RC3H2, TRAPPC11, ETNPPL, NASP, PAFAH1B2, RAB12, CDCA7, CTAGE9, SLCO1B3, FXR1, SYCE2, PSEN1, COA3, TMEM256, CKLF, FBXO9, LMBRD2, GNG4, NPAS2, UBFD1, PIGA, EIF3CL, RAB8B, TM2D1, TENT2,
ACAD9, PBK, DIDO1, HNMT, PABPN1, RPL31, CCND3, ARG1, HRG, PLA2G12A, MPHOSPH9, NR1H4, ACOT12, ALDH3A2, PPP1R16A, DRC3, RPL37AP8, KNG1, SOX13, MFSD6, ALG10B, FMO5, MBL2, STK4, LCN12,
OSGEPL1, VPS13A, ATP6V1C1, CD8B, PFDN6, ANKRD10, MED15, ZCCHC2, PHF20, COG1, ANKRD52, BBX, RBBP8, HAL, PCDHB4, WDR19, DCTD, FAM229B, NAPEPLD, UBE2W, MARS2, NSD2, MYO18A, TMEM178A, PCNX1,
MTO1, ZBTB41, NDUFS1, RXYLT1, CTC1, E2F2, CTAGE15, LRRIQ3, UGT2B10, MSS51, BPTF, MTHFD2L, NDUFA7, AK2, VMA22, RFX5, CLSPN, METAP1, CASP8AP2, UGT2B15, PPP5C, NR4A2, PASK, MECP2, CNOT6,
UHMK1, SLC6A6, MARF1, EOGT, TMEM50B, USP31, SLF2, SLC41A3, ATP2B2, HUWE1, SLC35D1, TTC3, RDH5, CTSA, BRIP1, SCRN3, SPAG8, SAMD4B, NFIA, CMYA5, PEX1, ACSM3, ZNF880, LMAN1, NF1,
CC2D1B, DUT, TRIM45, ADHFE1, DHFR2, SEC23B, PRP4K, NT5E, WDR5B, CRYGS, LCORL, TMEM64, ZGRF1, RALGAPA2, TCIM, SUB1, ANKRD44, SFI1, CLYBL, TMEM169, RAB40B, FANCB, UGT2B28, INTS6, AKR1C1,
RTN4, SMOC1, RRAGD, SLAIN1, TMED4, STX6, ACAD8, CALM1, IFT172, ZBTB6, TBL1XR1, SPOPL, SGK2, KNL1, LCLAT1, HNRNPC, GIT2, SKIDA1, F5, NOL12, GLIPR1, NHLRC3, NUP58, MORF4L2, NPFF,
CLN6, PWWP3B, WDR76, GIGYF2, CCP110, DPP7, OSMR, TCF7L2, MIF4GD, JRK, SLC5A9, LDAH, FAM114A2, KIF14, BCAN, DCPS, POLR1H, INTS10, ACSM2A, ZKSCAN1, POP7, TUBGCP4, TGFBRAP1, SLC44A1, GFRA1,
RFESD, EPM2A, POLD3, DDX6, TMEM67, LONP2, TMEM9B, CSF3R, LNPEP, ESCO2, CCNG2, WDR47, CLEC2L, NIN, CDK2AP2, RPL37A, ACAT1, TXNL1, GATC, LPGAT1, FCGBP, SDHC, UBE3B, ARPC1A, PDZD11,
ST3GAL6, UGT2B11, DCAF1, JCAD, RNF145, PLCD4, MAD2L1, IDNK, EIF4E2, CLCN3, GALNT13, LOX, RPRD1A, CCNB3, CDK19, MAF, ACSL4, PRKD3, EML4, TBC1D30, SERPINA7, MIGA1, UBA6, TIAM2, KCNE5,
IFT88, TMEM176B, SCAF4, CD38, PCDHB10, RFX7, LYZ, RBM45, AKR1C3, SLC23A1, DCPH1, UGT2B7, CA5A, DCAF7, SSBP1, NKTR, SERPINC1, RBL1, RDH11, THOP1, BOC, SF1, ZBTB18, CP, NIT1,
ST3GAL5, KCTD20, B4GALNT1, ACSL3, CHML, HNRNPCL2, NUDT16, CSTF2T, ACSM2B, CACNA1D, N4BP2L2, USP13, SNAPC3, TCEANC, SOCS5, PIGM, ZNF213, EED, DRC9, LUC7L, SPHK2, MSI2, NFKBID, IKZF4, RHOH,
SELENOH, PTGR3, NLN, LRTOMT, KALRN, FCRLB, CPT1A, ST6GAL1, MET, TANK, FAABTP, VPS37A, FBXO8, AKR1C4, ERBB3, SPATS2L, RAB40AL, CDADC1, ASGR1, DHFR, PRKDC, CRISP3, E2F8, VWA1, FAM120A,
TTN, RTCA, IKZF5, ATRAID, TNFSF4, DAZAP2, AKAP11, HLF, SLCO1B1
